Organism: Homo sapiens
Source: Enrichr library BioPlex 2017
Set type: proteins that physically interact with the named protein or belong to its complex
Resource: http://bioplex.hms.harvard.edu/

Genes (12):
- APLNR (apelin receptor)
- CD79A (CD79a molecule)
- ERGIC3 (ERGIC and golgi 3)
- GLMP (glycosylated lysosomal membrane protein)
- IL13RA2 (interleukin 13 receptor subunit alpha 2)
- LAMP2 (lysosome associated membrane protein 2)
- LPAR4 (lysophosphatidic acid receptor 4)
- SLC15A1 (solute carrier family 15 member 1)
- SLC18A1 (solute carrier family 18 member A1)
- SLC39A9 (solute carrier family 39 member 9)
- SPACA1 (sperm acrosome associated 1)
- TNF (tumor necrosis factor)

Gene list: BDH1
